16 iModulon
Methylotuvimicrobium buryatense 5GB1, iModulonDB, dataset modulome

Category: Uncharacterized
Method: independent component analysis of an RNA expression compendium
Expression variance explained: 3.12%

Member genes:
- EQU24_RS00125: autotransporter outer membrane beta-barrel domain-containing protein [Function unknown]
- EQU24_RS00160: hypothetical protein
- EQU24_RS00590: hypothetical protein
- aqpZ (EQU24_RS00990): aquaporin Z [Carbohydrate transport and metabolism]
- EQU24_RS01600: hypothetical protein
- EQU24_RS02325: hypothetical protein
- EQU24_RS02895: exosortase system-associated protein, TIGR04073 family
- EQU24_RS02920: hypothetical protein [Cell wall/membrane/envelope biogenesis]
- pqqA (EQU24_RS02970): pyrroloquinoline quinone precursor peptide PqqA
- EQU24_RS02975: hypothetical protein
- EQU24_RS05260: c-type cytochrome [Energy production and conversion]
- EQU24_RS05635
- EQU24_RS05640
- EQU24_RS05645
- EQU24_RS05735: group 1 truncated hemoglobin [Energy production and conversion]
- EQU24_RS05740: 2Fe-2S iron-sulfur cluster binding domain-containing protein [Energy production and conversion]
- EQU24_RS05745: hypothetical protein
- EQU24_RS05750: cytochrome c [Energy production and conversion]
- mmoR (EQU24_RS05930): sigma-54-dependent Fis family transcriptional regulator [Transcription]
- EQU24_RS06885: Rpn family recombination-promoting nuclease/putative transposase [Function unknown]
- EQU24_RS07015: cytochrome-c peroxidase [Energy production and conversion]
- EQU24_RS07145: hypothetical protein
- EQU24_RS07165: ammonium transporter [Inorganic ion transport and metabolism]
- EQU24_RS07250: hypothetical protein
- EQU24_RS07375
- EQU24_RS08400: Re/Si-specific NAD(P)(+) transhydrogenase subunit alpha [Energy production and conversion]
- EQU24_RS08505: hypothetical protein
- EQU24_RS08590: efflux transporter outer membrane subunit [Cell wall/membrane/envelope biogenesis]
- EQU24_RS08595: TetR/AcrR family transcriptional regulator [Transcription]
- EQU24_RS08735: hypothetical protein
- EQU24_RS09190: efflux RND transporter permease subunit [Defense mechanisms]
- EQU24_RS09195: efflux RND transporter periplasmic adaptor subunit [Cell wall/membrane/envelope biogenesis]
- EQU24_RS09205: TolC family protein [Cell wall/membrane/envelope biogenesis]
- EQU24_RS09210: TetR/AcrR family transcriptional regulator [Transcription]
- EQU24_RS09825: hypothetical protein
- EQU24_RS09830
- EQU24_RS09835
- acpP (EQU24_RS10370): acyl carrier protein [Lipid transport and metabolism]
- EQU24_RS10820: efflux RND transporter periplasmic adaptor subunit [Cell wall/membrane/envelope biogenesis]
- EQU24_RS10825: multidrug efflux RND transporter permease subunit [Defense mechanisms]
- EQU24_RS10830: efflux transporter outer membrane subunit [Cell wall/membrane/envelope biogenesis]
- EQU24_RS10835: hypothetical protein
- EQU24_RS10965: phage tail protein [Function unknown]
- EQU24_RS10990: hypothetical protein
- hxlA (EQU24_RS11345): 3-hexulose-6-phosphate synthase [Carbohydrate transport and metabolism]
- EQU24_RS12305: hypothetical protein
- EQU24_RS12545: hypothetical protein
- EQU24_RS12635: hypothetical protein [Function unknown]
- EQU24_RS12640: NAD(P)/FAD-dependent oxidoreductase [Energy production and conversion]
- EQU24_RS12645: nitrate reductase [Energy production and conversion]
- EQU24_RS12650: ribonuclease T(1) [Nucleotide transport and metabolism]
- EQU24_RS12655: barstar family protein [Transcription]
- EQU24_RS12665: DUF2892 domain-containing protein [Function unknown]
- EQU24_RS13995: hypothetical protein
- EQU24_RS14140: bacteriohemerythrin [Inorganic ion transport and metabolism]
- ureA (EQU24_RS14890): urease subunit gamma [Amino acid transport and metabolism]
- EQU24_RS14895: urease accessory protein UreD [Post-translational modification, protein turnover, and chaperones]
- EQU24_RS14900: HupE/UreJ family protein [Post-translational modification, protein turnover, and chaperones]
- EQU24_RS14910: ABC transporter ATP-binding protein [Amino acid transport and metabolism]
- EQU24_RS15095
- EQU24_RS16195: hypothetical protein
- EQU24_RS16575
- EQU24_RS16835: flagellar hook assembly protein FlgD [Cell motility]
- flgC (EQU24_RS16840): flagellar basal body rod protein FlgC [Cell motility]
- EQU24_RS17675: flagellin [Cell motility]
- EQU24_RS18160: hypothetical protein
- EQU24_RS18550
- EQU24_RS18735: DUF2892 domain-containing protein [Inorganic ion transport and metabolism]
- EQU24_RS18740: NAD(P)/FAD-dependent oxidoreductase [Function unknown]
- EQU24_RS19140: carbonic anhydrase [Inorganic ion transport and metabolism]
- EQU24_RS19145: SDR family NAD(P)-dependent oxidoreductase [Lipid transport and metabolism]
- pmoB (EQU24_RS19305): methane monooxygenase/ammonia monooxygenase subunit B [Energy production and conversion]
- pmoA (EQU24_RS19310): methane monooxygenase/ammonia monooxygenase subunit A [Energy production and conversion]
- pmoC (EQU24_RS19315): methane monooxygenase/ammonia monooxygenase subunit C [Energy production and conversion]
- EQU24_RS19970: transcription antitermination protein NusG [Function unknown]
- EQU24_RS20335: hypothetical protein
- EQU24_RS20990: Rsd/AlgQ family anti-sigma factor [Transcription]
